Organism: Drosophila melanogaster
Source: FlyEnrichr library GO Biological Process GeneRIF
Set type: genes linked to the term through PubMed papers that mention both

Genes (11):
- crc (cryptocephal)
- PPP1R15 (Protein phosphatase 1 regulatory subunit 15)
- Ire1 (Inositol-requiring enzyme-1)
- Sumo (Small ubiquitin like modifier)
- Fic (Fic domain-containing protein)
- bip (bipolar oocyte)
- Manf (Mesencephalic astrocyte-derived neurotrophic factor)
- mTor (mechanistic Target of rapamycin)
- SREBP (Sterol regulatory element binding protein)
- Gcn2 (Gcn2)
- Thor (thor)

Set: regulation of translation in response to endoplasmic reticulum stress (GO:0036490)
